Disease: Activated PI3K-delta syndrome 2
Species: Homo sapiens
Database: Orphanet rare diseases and associated genes
Identifier: ORPHA:693681
Parent terms: is a Activated PI3K-delta syndrome

Associated genes (1):
- PIK3R1 (phosphoinositide-3-kinase regulatory subunit 1): disease-causing germline mutation(s) (gain of function), PMID:25133428
